Organism: Rattus norvegicus
Source: miEAA, GO Annotations indirect mature

microRNAs (1):
rno-miR-34a-3p

microRNA set: monocyte homeostasis (GO:0035702)
